Thymidine kinase 2 (Mt-TK2)
Therapeutic Target Database, clinical trial target

Gene: dnk
Synonyms: dnk; Multispecific deoxynucleoside kinase; Dm-Dnk; Deoxyribonucleoside kinase
Class: Kinase
EC number: EC 2.7.1.21
Function: Deoxyribonucleoside kinase that has a broad specificity phosphorylating thymidine, deoxyadenosine, deoxycytidine and deoxyguanosine. Specificity is higher for pyrimidine nucleosides. Several anti-viral and anti-cancer nucleoside analogs are also efficiently phosphorylated.

Drugs by highest clinical status
Phase 3: MT-1621
Investigative: 1-[5-(triphenylmethoxy)pentyl]thymine (inhibitor); 1-[6-(triphenylmethoxy)hexyl]thymine (inhibitor); 1-[(Z)-4-(triphenylmethoxy)-2-butenyl]thymine (inhibitor)
